mating type switching
Candida dubliniensis CD36, Gene Ontology annotations

The conversion of a single-cell organism from one mating type to another by the precise replacement of a DNA sequence at the expressed mating type locus with a copy of a sequence from a donor locus.

Identifier: GO:0007533
Parent terms: is a mating type determination; is a reproductive process in single-celled organism
Child terms with annotated genes: gene conversion at mating-type locus (6); mating-type locus imprinting (1)
Aspect: biological process
Evidence codes: IEA electronic annotation

Genes annotated directly (3):
- RAD1 (ssDNA endodeoxyribonuclease): acts upstream of or within, IEA
- RAD10 (Rad10p): acts upstream of or within, IEA
- RAD51 (recombinase): acts upstream of or within, IEA

Further genes annotated to more specific terms (5):
- CD36_05460 (uncharacterized protein)
- MSH2 (mismatch repair ATPase)
- MSH3 (mismatch repair protein)
- POL1 (DNA-directed DNA polymerase alpha catalytic subunit)
- YBL053 (Ybl053p)
